GO term: regulation of polysaccharide biosynthetic process
Species: Arabidopsis thaliana
Database: Gene Ontology annotations
Description: Any process that modulates the frequency, rate or extent of the chemical reactions and pathways resulting in the formation of polysaccharides.
Identifier: GO:0032885
Parent terms: is a regulation of macromolecule biosynthetic process; is a regulation of polysaccharide metabolic process; is a regulation of carbohydrate biosynthetic process
Regulates: regulates polysaccharide biosynthetic process
Child terms with annotated genes: regulation of glucan biosynthetic process (37); regulation of pectin biosynthetic process (2)
Aspect: biological process
Evidence codes: IMP mutant phenotype

Genes annotated directly (2):
- AT1G74350 (Intron maturase, type II family protein): involved in, IMP PMID:24506473
- nMAT1 (Intron maturase, type II family protein): involved in, IMP PMID:16621844

Further genes annotated to more specific terms (38):
AT1G16860, AT1G27070, AT1G44120, AT1G44830, AT1G77460, AT1G78880, AT2G01070, AT2G28315, AT2G41770, AT3G57420, AT4G32190, AT5G03420, AT5G06610, AT5G39790, AT5G63370, AVP1, Cand7, CSI1, eEF-1Bb1, FKF1, IQD5, IRX6, KOB1, MFP1, NF-YC4,
NTRC, NUDT7, PPa1, QQS, RAC10, SFR6, TIP1, TMAC2, UK/UPRT1, UKL2, UKL3, UKL4, UKL5
